Ureteral Calculi
Homo sapiens, Rat Genome Database disease ontology annotations

Stones in the URETER that are formed in the KIDNEY. They are rarely more than 5 mm in diameter for larger renal stones cannot enter ureters. They are often lodged at the ureteral narrowing and can cause excruciating renal colic.

Identifier: DOID:9005452
Synonyms: Ureteral Calculus
Parent terms: is a ureterolithiasis; is a Urinary Calculi
Evidence codes: EXP inferred from experiment

Genes annotated directly (4):
- GSTP1 (glutathione S-transferase pi 1): EXP from CTD PMID:24360074
- CAT (catalase): EXP from CTD PMID:24360074
- SOD1 (superoxide dismutase 1): EXP from CTD PMID:24360074
- GSR (glutathione-disulfide reductase): EXP from CTD PMID:24360074
